Disease: duodenum disease
Species: Xenopus tropicalis
Database: Alliance of Genome Resources disease annotations
Description: An intestinal disease that is located in the duodenum.
Identifier: DOID:4072
Synonyms: duodenal disease; duodenal diseases; duodenum disorder
Parent terms: is a intestinal disease
Child terms with annotated genes: peptic ulcer disease (67); Duodenal Neoplasms (2)
Evidence codes: IEA electronic annotation

Associated genes (1):
- trpa1 (transient receptor potential cation channel, subfamily A, member 1): implicated via orthology, IEA based on Trpa1 (Rno)

Further genes annotated to more specific terms (69):
- aco1 (aconitase 1)
- ada (adenosine deaminase)
- ada.2 (adenosine deaminase, gene 2)
- agt (angiotensinogen)
- alb (albumin)
- angpt1 (angiopoietin 1)
- bad (BCL2 associated agonist of cell death)
- bcl2 (B-cell CLL/lymphoma 2)
- bcl2l1 (BCL2 like 1)
- bmp4 (bone morphogenetic protein 4)
- casp3.2 (caspase 3, gene 2)
- cat (catalase, gene 1)
- cat.2 (catalase, gene 2)
- cat.3 (catalase, gene 3)
- cblif (cobalamin binding intrinsic factor)
- ccl5 (chemokine (C-C motif) ligand 5)
- cftr (cystic fibrosis transmembrane conductance regulator)
- cldn3 (claudin 3)
- cldn4 (claudin 4)
- cnr1 (cannabinoid receptor 1 (brain))
- col18a1 (collagen type XVIII alpha 1)
- egf (epidermal growth factor)
- egfr (epidermal growth factor receptor)
- f11r (F11 receptor)
- f13a1 (coagulation factor XIII, A1 polypeptide)
- fas (Fas cell surface death receptor)
- faslg (Fas ligand)
- fgf2 (fibroblast growth factor 2)
- fos (FBJ murine osteosarcoma viral oncogene homolog)
- foxo4 (forkhead box O4)
- gsr (glutathione reductase)
- hmox1 (heme oxygenase 1)
- hpgd (15-hydroxyprostaglandin dehydrogenase)
- hrh3 (histamine receptor H3)
- idua (alpha-L-iduronidase)
- igf1r (insulin like growth factor 1 receptor)
- LOC100489735 (matrix metalloproteinase-18)
- LOC100491214 (matrix metalloproteinase-18)
- LOC100491547 (matrix metalloproteinase-18)
- LOC108647333 (mucin-2-like)
- mapk1 (mitogen-activated protein kinase 1)
- men1 (menin 1)
- mhc2-dab (major histocompatibility complex, class II, DA beta)
- mmp13l (matrix metallopeptidase 13 (collagenase 3) like)
- mmp2 (matrix metallopeptidase 2)
- mmp9.2 (matrix metallopeptidase 9 gene 2)
- muc5ac (mucin 5AC, oligomeric mucus/gel-forming)
- muc6 (mucin 6, oligomeric mucus/gel-forming)
- nos3 (nitric oxide synthase 3)
- oxt (oxytocin/neurophysin I prepropeptide)
- oxtr (oxytocin receptor)
- pole (polymerase (DNA directed), epsilon, catalytic subunit)
- ptger1 (prostaglandin E receptor 1)
- ptges (prostaglandin E synthase)
- ptgs2 (prostaglandin-endoperoxide synthase 2)
- slc11a2 (solute carrier family 11 member 2)
- sst (somatostatin, gene 1)
- stat3 (signal transducer and activator of transcription 3 gene 1)
- stat3.2 (signal transducer and activator of transcription 3, gene 2)
- tek (TEK receptor tyrosine kinase)
- tff3 (trefoil factor 3, gene 1)
- tff3.2 (trefoil factor 3, gene 2)
- timp1 (TIMP metallopeptidase inhibitor 1)
- tjp1 (tight junction protein 1)
- tnf (tumor necrosis factor)
- trpv1 (transient receptor potential cation channel, subfamily V, member 1)
- vdr (vitamin D receptor)
- vegfa (vascular endothelial growth factor A)
- vegfb (vascular endothelial growth factor B)
